Organism: Rattus norvegicus
Source: Gene Ontology annotations
Aspect: molecular function
Evidence codes: IDA direct assay; IEA electronic annotation; IMP mutant phenotype; ISO sequence orthology; ISS sequence or structural similarity

Genes annotated directly (6):
- Prkaa1: enables, IMP PMID:10698692; IDA PMID:11069105; IDA PMID:11724780; IDA PMID:14511394; 6 more
- Prkaa2: enables, IMP PMID:10698692; IDA PMID:11069105; IDA PMID:11724780; IDA PMID:14511394; 5 more
- Prkab2: contributes to, ISS; ISO
- Prkag1: contributes to, IMP PMID:10698692; IDA PMID:14511394; IDA PMID:16648175
- Prkag2: contributes to, IMP PMID:10698692; IDA PMID:16648175
- Prkag3: contributes to, IMP PMID:10698692; IEA; ISO

GO term: AMP-activated protein kinase activity
Catalysis of the reaction: ATP + a protein = ADP + a phosphoprotein. This reaction requires the presence of AMP.
Identifier: GO:0004679
Synonyms: 5'-AMP-activated protein kinase activity; protein kinase A activity
Parent terms: is a protein serine/threonine kinase activity
